Gene set: endoplasmic reticulum organization (GO:0007029)
Species: Danio rerio
Database: FishEnrichr library GO Biological Process 2018
Set type: genes annotated to a Gene Ontology biological process

Genes (12):
get4 lman1 lman2 lman2lb lnpka lnpkb sec13 sec16b sec31a sec31b tmem170a vmp1
